# ZNF331 (zinc finger protein 331)

Organism: Homo sapiens
Source: ChEA3 tissue library, adipose
Content: genes co-expressed with the factor in samples of this tissue

Co-expressed genes (300):
NR4A1, NR4A3, OSM, C7, NR4A2, JUNB, CSRNP1, PLCXD3, IGHV3-64, IGHV2-26, SOCS3, ZFP36, SLC2A3, RP11-415I12.2, CREM, CHD1, TFF3, HBEGF, EGR3, PDE4B, SIK1, IGLV2-11, TBX20, CD69, C3orf36,
PGAP1, SAMSN1, DUSP1, NAMPT, MCL1, SEMA4A, FOSB, FOSL2, FOS, ADAMTS4, IGHV4-55, C5orf58, IGHV3-21, LETM2, CCL21, CH507-42P11.8, ARID5A, USP36, GLP2R, IGKV1-33, CH17-60O17.5, PPP1R15A, IGHA1, TRIB1, MYC,
TMOD2, CDH19, ACSM6, NFKBIZ, TREML4, IGKJ5, CYSLTR2, ADAMTS1, RANBP2, JMJD1C, PIM1, PNRC1, PEBP1P3, IGLV1-40, IGLC1, PLSCR2, PPP1R15B, IGHG2, C11orf96, IGLV3-10, KDM6B, COL4A3, EGR1, IGLV1-51, AC012314.19,
IGLV3-25, RPL3P6, RP1-229K20.8, IGHA2, IGHJ4, ETS2, MARK2P8, RP11-631M6.3, ATF3, IGLL5, GADD45B, IGHV1OR15-4, RP11-361C13.1, LONRF2, IGHV4-39, RP11-16E23.4, IGLV6-57, RP1-229K20.5, MCEMP1, CH17-212P11.4, PLA2G5, INMT, RP11-43D4.2, EIF4EP1, GAS7,
SLC25A25, VNN3P, IGHV3-74, IGHV4-59, IGHV1-2, ARAP2, NFKBID, ZNF460, THBD, EGR2, PROX1, RNF152, RPS16P5, COL4A4, RP11-391L3.5, RHOU, CYB5D1, IGKV2-28, IGLV2-23, RPS20P22, BHLHE40, IGKV3-15, KLF4, IGHV1-46, TREML5P,
IER2, MAP3K8, SERTAD1, REL, IGKV1D-13, ASTL, IGKV1-27, IGKV4-1, IGLC7, ACE2, IGKC, IGLV2-18, S100A12, FCAR, BANF1P1, C2orf66, WDFY4, F13A1, ARL5B, CCDC141, MROH5, RP11-484L7.2, CXCL2, DUSP2, IGHV3-66,
CTD-2024I7.1, IGLC3, NCOA7, IGLV3-19, IGHV3-33, IGLV3-21, LONRF3, TGFB3, ARHGAP26, IGHV1-69-2, AKAP13, IGHV1-18, IGHJ3, TRA2B, IGKJ4, IGKV1-5, RP11-356I18.1, IGHV1-24, IGHV3-7, STAB1, SIDT1, AKNA, RALGAPA2, IGHV4-61, RBPMSLP,
GPRC5D, DNHD1, GPRC5A, IGKV3OR2-268, PDCD1, IGHV3-72, RGS2, MZB1, BTG2, ITPR1, OR10A2, KLF10, NLRP3, CATSPERB, DEFA5, MIDN, UBE2CP3, C11orf91, EVA1C, IGHG1, RP11-294C11.2, DNAJC27, MAP3K14, MGAM, LIPN,
IGKV1-12, IGLV1-44, CRISPLD2, IGHV3-23, CH17-60O17.7, AC141272.1, IL17REL, PTPRE, RP5-916O11.3, ETF1P2, SELE, PCF11, CEACAM7, HIVEP1, ADAM8, IGKV2D-29, RP11-293A21.2, PIK3CG, IL10, SOX17, CTD-2022H16.1, DLC1, DOCK4, MYBPC3, BLZF2P,
RBKS, FCRL5, NFIL3, IGLV1-47, DEFA1, SPATA31G1, IGHV4-28, PDCL3P5, IGLV4-69, SPIDR, VAV3, CCDC85C, CH17-212P11.5, IGHV3-43, ZNF141, APOLD1, VPS13D, KLHL15, ABCA9, AC233755.1, IGKV3D-20, RP11-342F17.1, IGLV1-41, CH17-224D4.1, CXCR4,
NFATC2, SOD2, DOCK8, TREH, TAMALIN, RP1-168P16.3, CXCR6, GPR132, IGHV3-49, IGKV1-9, AC233755.2, C5AR1, QRFP, ADGRG3, IGHV1-58, IGHG3, RP1-47A17.1, CR2, ELF2, RP11-254B13.4, IGHJ6, CR1, CTD-2007N20.1, DUSP16, RNF213,
SEMA4C, CEBPD, ZBTB21, CYTIP, IGKV3-20, FRMD4B, ARHGAP15, IGLV2-8, IGHV3-20, NFKB1, IGHV1OR15-9, IRF1, IGLVI-70, IGLC2, AGO3, PLK3, ALOX5, SUMO2P8, UBR4, IGHV2-70, IGHV3-48, IL4R, IGHG4, RP11-668G10.2, IGHV3-15
